Organism: Homo sapiens
Source: Harmonizome dataset ENCODE Transcription Factor Targets (part 3 of 4)
Set type: transcription factor
Association: target gene-transcription factor associations by binding of transcription factor near transcription start site of gene
Measurement: transcription factor DNA-binding by ChIP-seq

Genes, continued:
ANO6, SLC9B2, KCNK6, L2HGDH, GNS, HNRNPR, OXT, KRABD3, NDUFAF6, MAN2A2, C1orf74, JKAMP, NECAP2, EDRF1, SERTAD1, GPR68, RPS15, NT5C2, IL3RA, FAAP100, H2AC19, FGGY, MIR4530, SPARC, MSL2,
LOC100131691, CEACAM5, OR2D2, ACY1, AURKAIP1, PROCA1, PPP3CA, PDE8A, DRAM1, CDHR2, ORC6, SAMHD1, PRKAR1A, DLEU2, CD68, KRT74, COL6A4P1, C11orf21, ST3GAL1, CDK11A, MTMR14, RGPD5, METTL26, CIZ1, RAB11FIP1,
SREBF1, SLC25A40, C8orf82, SGSH, CHURC1-FNTB, SEC24A, AGBL3, PPIB, SUPT16H, SLC35H1, SETBP1, ATG9A, SLC35E2B, GAS2, ANKS1A, COMMD7, ASNS, GPR132, MIR4757, CCT6A2P, SIGLEC6, BSPRY, KAT6B, CENPL, BASP1-AS1,
NKTR, DYRK1B, B3GAT2, DNAJC27-AS1, HNRNPA2B1, PIAS2, BUB1, MIR4752, MGLL, GDF11, FAM86B1, MIR4647, IGFN1, DOCK4, SBF2, ACTR8, CDC20B, GPHN, POLD3, NDUFB2, ERP29, RAB22A, FAM120C, FLRT3, DNM1P46,
RCOR1, CNOT8, LOXHD1, FECH, RNASEH1, MAP1S, NPAT, MTRNR2L8, DSEL, GRAP2, PIMREG, PPP1R2, FAM91A1, IRF1, CPXM2, DRC10, C2CD2, DEF8, HYOU1, MIR4453, CMC4, PI4K2A, LINC02694, AP2A2, KLF12,
HMGB1, C18orf54, AGGF1, ARNT2, LOC285074, CATIP, MIR3187, ANKRD13B, CHMP5, FGF7P3, GRIN2C, ETV3L, PCDHGA12, CASP4, MFAP1, MCM3, MRPL16, SLC6A9, RPLP2, CHMP6, FAM8A1, C3orf80, KDM7A, NSMCE2, LRRC36,
E2F3, ADARB1, PAXIP1, CCS, DNAJC22, DEDD2, CNOT11, ATP5F1C, SUZ12P1, MST1, AIFM2, H2BC6, EHD4, ZBED11, KRABD4, OGT, KCNMB1, RUFY3, ANKRD17, PRKRA, FASTKD3, CHMP4C, RILP, PLEKHA1, HBZ,
MCM3AP-AS1, COL19A1, DOCK10, ARHGDIA, EGLN1, ANXA2R, PRPF40A, DUSP15, H3C7, COPG1, ANXA2P2, LRRC45, HNRNPD, INO80C, H3C1, PPIL1, C15orf61, NQO1, RNF121, KLF6, BDP1, GCNT1, C4orf33, P2RX7, NKD1,
PRXL2B, RTKN, IGF2R, LRTOMT, LIN7B, REST, CCL3L3, CERS2, BCL10, PLEC, PPP1R7, ARMC12, COA4, GATA3, COX4I1, LOC100129518, RBIS, PPIA, TENT5B, PLD6, SEC24B, PINK1, NDUFB4, CSNK1E, FNTB,
NFATC1, PRKCB, PKD2L2, FIMP1, KIF21B, HNRNPUL2, MIR765, ATP7B, CD44, DNAJC16, ANKRD40CL, H2BC10, LCLAT1, SOWAHD, FUT8, CYB561D2, ADNP2, C2orf78, C2CD5, FNDC8, RIGI, SNX8, SYNE4, PBX4, SPINK9,
TAF1, H4C11, MIR3198-2, SHC1, CHST12, SLC41A1, GPR137B, SH3BP1, GMDS, C21orf91-OT1, RANBP1, SLC36A4, RUVBL2, NT5C, LACC1, DPH2, POLR2J, STOM, C9orf72, LOC100506178, CNTD1, LYRM4, PRPF40B, CDK8, MIR548W,
PNPT1, LZTR1, EIF4E, IRAK2, EIF3J, SLIRP-OT1, KIAA1328, FTCDNL1, MED4, FHOD1, CLEC11A, ADIRF, CANT1, FKBP9, CKAP4, MIR3124, STARD3NL, SLC35D1, B3GNT1, HNRNPUL1, MT1F, C2orf68, RNF123, PYCARD, NCAPG2,
CDC14A, MIR4736, ELAC2, HYKK, GCDH, MCUR1, AP1G2, KLHL18, MIR4645, RSPH6A, DDX56, CYTOR, MIR20A, MCL1, GABRP, ALDH3A2, EBAG9, BRWD1-AS1, NDUFS7, ABCF3, SNRPE, MTA1, ADCK2, PIGC, FH,
IL17C, MIR623, DVL2, MRS2, MIRLET7BHG, DNAJA2, ASXL1, PDGFRB, OCEL1, ADPRS, MCM4, NSUN3, RUMY2, CEP250, BBOF1, ITPA, POLH, NDUFS5, AUP1, KLHL21, HOXB6, COQ7, CHTF18, NHSL3, HIF1AN,
PCSK7, PHTF1, NEK9, SNORD46, DNAJC7, HECTD4, ANKRD42, C5orf34, FLJ25758, FAM241A, LOC100652770, DFFA, BAG2, APPBP2, BMP2K, CNKSR3, SLC19A1, NOL4, ASL, FAR1, SARDH, DLG1, CFL1P1, SNRNP35, MGAT5,
LOC643542, LARS1, MTG1, LILRA4, CCNYL1, INPP1, CEP43, SF3B3, SLC67A1, SKA1, SLC25A20, ASB9, ARF3, MKLN1, DDX54, NUDT1, IDH3B, C19orf53, AKR1B15, MIR210HG, PEAK1, CHKB, PKMYT1, KCNE4, PHKG2,
RAB1B, P4HA2, CCDC73, ACTN1, SNORA27, FRAT1, MYH7B, BET1L, KRIT1, BASP1, SHISA5, FZD7, GPR148, SLC9A7, MTMR10, CDC25A, ESR2, SREK1, CLYBL, KBTBD7, SAMD8, MIR4661, SEC14L2, SLC5A6, MIR3936HG,
LINC00114, CHMP1A, F2R, SYNDIG1L, MED24, SPRR2E, PCNA-AS1, CSNK2A1, NPAS1, SNORA26, SUMO1, CASP9, DECR2, TANGO2, KCNC3, GUK1, MAD2L1BP, CRADD, SNX9, HAUS5, PLEKHG6, PYDC1, RAB2A, SAMD1, NDRG3,
CASC3, GPD1, EXD1, PEAR1, PLCB1, SNORA19, DMRT2, EIF3K, RUFY2, PDCL3, SLC25A44, COPB2, SPPL3, NME1, SMIM3, AJUBA, MPC2, DBP, CYCS, IPCEF1, RRP9, LOC100507346, BEST4, LOC100507156, NUDT14,
OAS1, STK38, CYB561D1, SAMD14, S1PR2, DYRK3, HASPIN, RSPH14, PER1, SDHD, IDUA, GPR146, ENO2, NIBAN3, PCNX4, FMNL2, CEP57, NUDT13, RIF1, DBN1, SLC41A2, RAB1A, SPOUT1, RAMP1, HIBADH,
RPL37, CLNS1A, SNORA7A, LGMN, BSCL2, MIR663A, PPM1B, NT5DC1, CACNA1E, SHBG, ARID4B, RSPH4A, MIR3155B, RERE, PPIAL4F, MRPL20, HAS2, KRTAP16-1, PDCD6, NEDD9, NF2, CNDP1, SLC35A4, UQCC5, CXXC5,
FEZ1, ILDR1, DR1, SAA1, LRRC14, PTCD1, DENND5B, PDE6B, ENOPH1, NOS1AP, BPHL, ANGEL1, PPP2CB, STK24, SDC4, SFI1, RTL8A, SLC17A1, GNL3L, DNAJB5, RCE1, ENTPD4, MYPOP, PMS2, PAGR1,
METRNL, SNORD77, KNL1, APH1B, CYP20A1, RPGR, DDX25, CLN3, COMMD3, FBXO36, DLX1, UQCC6, DDIT3, CEP120, OXLD1, KMT5C, PGAP1, MAFG-AS1, LCE3D, MYCBPAP, HMSD, GNA15, SIRT1, HGH1, ABITRAM,
STAT1, MRPL2, KNSTRN, PLEKHF2, HARBI1, ERMARD, GNRH2, B3GNT7, STT3B, RETREG3, EGLN2, WASHC3, CENPS-CORT, CENPI, SMIM19, SNX22, LOC100499489, PPCS, SPRYD3, SLAMF1, C1orf174, KCTD13, LINC00518, RARG, PRKCQ,
RRAGB, MIR4479, SNX5, PPP1R12B, HP1BP3, CALM1, SNORD27, RABGEF1, REEP5, LONP2, HSD17B12, MYOF, SLC18B1, NFS1, GMPS, LSG1, HOOK3, OSGEPL1, MIR602, BCAN, B3GALNT2, OTULIN, NAAA, SLC7A6, SLC38A10,
RPL14, NME5, PCSK2, PAIP2, OSBPL2, PHF20L1, HSPA1L, PDIK1L, EPN1, POFUT4, DAG1, MIR200C, ATP6V1G2, PCDH1, EZH2, CABLES2, MIR646HG, BCAR1, ISY1-RAB43, CARMN, GAN, LOC100131655, RELA, PFN1P2, LOC389906,
SERBP1, IGFLR1, SACK1G, SPAG9, B3GALT4, IQCE, FIZ1, ARK2N, FAM168A, LOC647323, FABP5, NELFA, MROH8, OXSR1, DCTN1, CSH2, IFITM3, REC8, DHRS11, CCDC144CP, NCK1, MYH6, KAT8, KIAA1586, NFATC3,
SMYD5, SGO2, NARF, MIR3680-1, MAGED2, ERCC8, CLP1, CBR4, MAP4, KRTAP4-2, PTEN, CBX3P2, RNF122, PIH1D2, CDKL2, BCL7B, GUCY2EP, SLC4A7, DEPDC5, NUDT8, ARRB1, CAAP1, ARFGEF2, ACP1, AICDA,
ENPP3, MIR3184, KRT19P2, LAD1, IDI1, CCL22, PRPH, SENP1, CDKN2AIP, MAP2K2, LAPTM4A, ODR4, DHRS12, IGBP1, AGER, PEX5, SPRYD7, SLC25A5, GMPR, SLC30A9, ATP9B, MX2, SNHG6, FMO4, DOK2,
SYNGR4, MRPL50, IFIH1, ALCAM, PPIL3, CBY3, ABCA7, RPL37A, ERI2, RASSF2, CD53, PSG6, PSMC3IP, SUPT7L, SLC2A1, PCBP2, DYRK1A, SNX19, HES4, PIP4K2C, APH1A, HEXD, ALOX12P2, SVIL, LSM7,
KIAA0319L, LRRC3C, DDX52, INSL6, MTMR12, STUM, FAM167A, MRPS24, LILRA5, SPHK2, ADISSP, PUS7L, MIEF2, CCSAP, CDCA7L, BRD9, RPS27L, EPCIP-AS1, ACOT1, ALDH18A1, SLC39A10, NHERF1, CST3, EDEM2, LOC100130987,
TRMO, RAD54B, LOC100132356, MEMO1, ERMN, MAST3, RBM42, GLI1, SAA3P, EIF4ENIF1, DCP1A, ACBD6, DLX2, LRTM1, BLVRB, PPP2R5A, OGFRL1, SUFU, RAB39B, CCDC144BP, AQP4, SPOP, LINC00115, CYB5D2, METTL1,
DUS1L, SIGLEC14, MRPS11, HIRA, GTF2E2, CBLL1, DPP8, KLHL30, PSMG4, CNOT2, H2BC26, MAP3K10, BLOC1S4, RAB11A, CCDC24, FLJ33534, MIB1, SMARCA5, PPP1R16B, CMPK1, MAP2K3, MIR4492, STK17A, ECI2, RPIA,
LSM6, AMDHD1, MAP4K5, HACD3, RMND5A, LOC391322, EMX1, NEK3, FRMD6-AS1, SEMA6A, AGL, LOC100506083, GYPC, PPFIA3, LTN1, LOC100506474, CACNG8, ALG11, GLUL, SCT, CDK16, MAPK9, LRSAM1, SH3BGRL3, TAB2,
SMNDC1, EIF1AX, ITSN1, DDX31, SS18L1, LGALS3BP, RHEX, APP, ATXN10, LRR1, NOMO1, FAM86C2P, E4F1, MIR612, SGCB, DNM1P41, SLC17A9, KHDC4, MRFAP1, PRDM1, SHANK1, CUTC, FRMD5, SLC4A1AP, FDX2,
KAT2A, ANAPC11, FOXD4L3, CEMP1, LONRF3, NEU4, CPXM1, BTF3, ADIPOR2, EPG5, ESRP2, PLAC8, ADGRB2, MIR4672, GLE1, OGFR, AIFM1, RRAGC, DYNLL2, PAK2, MIR92B, ARID3B, LAMTOR3, HINT2, DNAJC9-AS1,
CGB1, IER5, ADAM15, ANO9, PKNOX1, EOGT, STXBP2, AAK1, MRPS6, LRCH1, DCTN4, BLOC1S2, PJA2, NXPE3, SLC8B1, SNORD83A, MAN2B1, PRR5-ARHGAP8, CLCN2, C1QL3, ANKRD27, EXOSC5, RPRD1B, SRPK1, HOTAIRM1,
ITSN2, EFNB1, NT5E, POLI, CAPN7, NSUN5P2, AMACR, FAM161B, IL40, AKT1, DYM, SQSTM1, CHMP4B, FNDC11, MTRNR2L1, INSIG1, MPP1, CIDEB, GRAPL, LAMB3, GRSF1, EFCAB11, SDHAF1, CASK, SLC44A1,
PADI2, NRP2, FUT7, GUCD1, SNORD50B, ISOC1, TAF4, DYNC1LI1, RPL19P12, PKD1P1, TMEM273, LTO1, COPZ2, PCBP1-AS1, HEPH, C2orf42, NIPAL1, ADAT3, PTGES2, INSR, CCL4L2, PPP1R27, SLC36A1, CCND2, AQP9,
IKZF4, CPPED1, EBNA1BP2, ABRAXAS2, C11orf68, GTF2B, CYP1B1-AS1, MIEN1, GTF2H2C, MAL, LOC100133091, IFT81, MNAT1, PPP1R12A, HNRNPL, IL12RB1, CDH17, C20orf144, ST6GALNAC3, RPLP0P2, NCLN, RPL23A, MIR9-2HG, LMBRD1, ITGB2,
LOC100499194, ATP5PO, FAM66B, DISC1, DHCR24, PDPR, IPO11, NFE2, HMBS, PILRA, SLC20A1, KLHL26, CHIC2, ADGRE1, SYK, ARSD, TAF3, DBNDD1, HNRNPDL, DDX21, MED6, GTF3C2, DCTPP1, SLC35G6, E2F8,
JAG1, SSH1, MIX23, MCRS1, NUP153, ASCC1, MAGOH, MFAP3L, INPPL1, ANP32E, BLOC1S6, MAPK13, SLX4, HNRNPU, EFCAB13, GANC, CCT6A3P, ARL8B, GOLGB1, IL17D, DNAJC5, SUDS3, PLGRKT, PSMD13, LOC728752,
GGA1, SNORD2, ANO7, MTFR1, RHOT1, DCDC2B, PAG1, EMC4, FBXO46, PAFAH1B2, PRSS27, ALK, ALG13, EBI3, NR2F2, GDAP2, FGD6, BOLA3-DT, RPS6KA2, CDC73, MXD4, CENATAC, LYRM2, ITPR1, GKAP1,
POLR3B, LOC100507564, AMIGO2, METAP1D, HERC2P2, AIRIM, SYNRG, KHSRP, PTER, RPP25, MIR3649, RIMBP3C, FLVCR1, RPRD2, MRPL21, FLVCR1-DT, DNAH7, CYB561, MST1P2, MAP4K1, GDE1, INO80B-WBP1, PSTPIP2, KIAA0930, SDCBP2,
CHEK1, MAPK8IP1, SLC6A16, PLK4, MMP9, PACSIN3, PARP15, CLNK, DPYSL5, SLC35F2, NGFR, CASTOR2, MIR920, MT3, MIR4633, ARFRP1, PDZD9, CENPM, EMSY, SERPINB1, PHYH, RPL38, FUS, BCL2L2, SYAP1,
KRTAP10-6, COL4A3, BAIAP3, CTH, EEF1G, FXR2, COQ3, SNORA67, RASGEF1B, PHLDA1, HACD1, CD48, LSM10, LOC63930, DTYMK, H4C12, SLC25A11, COX17, AFF4, FRG1BP, PCYT2, H2AZ2, DDX19B, EIF2B2, SERPINE2,
CENPH, C9orf40, CYP4F35P, MIR4252, BBS5, MAPKAPK3, CTAGE6, ACTL10, CPLANE1, LOC100128076, RBM23, CLIP4, MRC2, ARMH1, PANK3, POC1B, NDUFA2, RPS13, GOLGA6L10, DNM1, NME6, SNAR-A4, MIS12, LIX1L, SNAP91,
IQSEC1, MPEG1, MRPS35, FBXW5, STX6, STIL, DNM1L, LOC100506746, GUSBP9, CTHRC1, MEX3C, EMC10, DSG2, PRDX4, SSBP3, CCT6B, SNRPG, KCNV1, CKAP2, SNORD44, FAM167B, CAD, C5AR2, PGP, BLOC1S1-RDH5,
CDPF1, MIR4756, RAD51AP2, RPS6KB1, KYNU, POLD2, LYPLA2, CARD8, FHIP2A, RAB32, ASCC2, SNAR-B2, FZD8, KAT2B, PTRH1, ANKRD20A3P, POMK, MS4A6A, ARL5C, PNMA1, LCMT2, GOLGA6L1, CCNI2, MAPK1, FUT4,
TIMM29, MIR3678, LILRB1, HMGA1, NUDT2, ARL2BP, HIF1A-AS2, IGDCC4, HES5, LOC374443, LOC285626, ORC5, ICE1, LDAH, MIR1908, GABARAPL2, LOC613038, DEPDC4, COX18, COMMD9, BPNT1, DAGLB, MSANTD4, PLAC8L1, SPDYE7P,
MTRNR2L10, LYSMD1, SNORA78, EXPH5, TAF1C, STARD5, HPS5, CDK6, METTL21A, RIOK2, CR2, CCDC50, COX7A2L, NACC1, PNRC2, HECTD1, SNAR-A2, OGA, CWC15, CELP, MIR3652, FBXO48, GSPT1, PHAF1, AKIP1,
LTAP1, LOC100505549, ZNG1E, RNF11, MMADHC, PHF23, CCNL2, MYCBP, C9orf78, FARP1, FRMPD2, SPTBN2, RRP36, FGFBP3, IFRD2, DEXI, SLC61A1, MRPL22, GNGT2, JAK2, COIL, AUTS2, NPFF, CDIN1, CHI3L2,
CCDC47, RMC1, FAM81A, KCNK16, LDLRAP1, IGHMBP2, MARCKS, SEPTIN6, SNHG10, GAB2, PLBD2, RAMAC, CD200R1, KMT2C, CTNNAL1, PICALM, PUM3, ARHGAP18, MLLT1, TAF6, MRPL18, CITED4, FSTL3, MED17, CBX4,
MRPS10, FPGT, CNPY2, LOC256880, HSP90AB1, PRUNE1, SNORA50C, SELENOW, DIAPH3, MIR196A1, CLDN12, PYGO2, HELZ, DGKE, MRPL12, FUT2BP, STXBP3, RAC1, LOC100270746, EDN2, SACM1L, SLC2A11, GABPB1-IT1, CHST10, PIGF,
HAO2, ATF7IP2, MIR3665, COPS3, FAM32A, POLDIP3, CDK5, GOLGA6D, MED28, COL8A1, AGMAT, INTS12, SYNCRIP, MLLT11, CALY, MIR181A2HG, HCG18, CAPZB, ATRN, DDN, SLC12A2, NKX2-5, ENTPD7, POLR1E, ABT1,
METTL3, CACTIN-AS1, HPS1, SS18, FOXJ2, GPR62, CELF1, SH2B1, MIR548H4, CXCL12, CCDC197, SF3A2, PACRGL, HSP90B1, YJU2, SPDYE2, CDC7, HNF1A-AS1, PLAGL1, MACF1, NDUFC2, EIF3E, RIBC1, ATP2C1, DSTYK,
SEM1, ELP6, GSK3A, CYRIB, CCDC107, LINC00339, H2AC21, MIR1229, FCHO1, OR4F29, ATP13A2, FAM89B, DCPH1, MARK2, SYT12, MIR1245B, OR52N2, FKBPL, SNORA6, CDK18, SPDL1, MIR145, SLC71A2, KLHL20, SKP2,
PLS1, LOC440700, TOGARAM1, GSTM4, BUD31, MNS1, RNF114, ITLN2, CCDC138, MPND, PDILT, DVL3, CDK4, DUSP19, IQGAP2, ADNP, MAN2A1, SLX9, SIGLEC17P, MIR933, ATP8A1, C7orf25, LOC339874, STAT6, CCNB2,
PGAP2, RHOB, RFXAP, RNPEP, SMPD1, RFWD3, MRPL36, MIR1915, ISM2, DOK1, PNPLA2, SASH3, SNORD60, PIK3IP1, CAPRIN1, CLK1, GFM1, SNORD42B, GRB7, TLNRD1, RNH1, LOC100288069, LOC286190, MIR1253, CDK1,
SLC25A27, CSE1L, CINP, FAM133A, RAD21-AS1, PFKFB1, C9orf43, RPRM, A2M, EEF1AKMT1, GID8, BPNT2, MIR4281, RSF1, BORCS6, RELCH, NEDD8, CACNG1, REXO4, FBL, POU6F1, INVS, CREB3L1, ITGAV, KHNYN,
CHD9, FAM153CP, PMPCA, NAXD, MTR, NIM1K, NEK1, RBMXL1, IL2RA, MIR766, ACTR3, MIR4470, SNHG28, AMMECR1L, SLC7A11, SSR2, CDK15, GCH1, GSTT1, LINC00244, KCNN2, NCOA4, LIMD2, CAV2, SLC37A3,
H2BC11, RARS1, GGA2, ALG10, MTM1, IL22RA2, NOP53, ADAM28, CENPU, MIR4741, DDX55, AP3B1, KLF5, MEPCE, RPS3, NUP62CL, TEPSIN, CNOT3, CENPS, ELK1, LOC100507472, ABHD3, ADAM22, PAM, ALMS1,
DAD1, CARNS1, TACSTD2, BCOR, SYNGR2, BCDIN3D, MRPS28, MIR3960, RER1, PPP1R15A, GAS5, ABCC3, RNF166, DDOST, DALRD3, ADRM1, DDX6, FSCN1, HOGA1, BLCAP, CLTB, ETAA1, ANKRD19P, PROB1, POLR2J3,
C17orf75, MZF1, BLM, DNAJB12, MAP3K3, LINC01599, RBBP9, DUSP5, RPS24, CCDC74B, CIB3, RPL9, PHF19, CD28, DHX8, IQCH, AACS, FMO6P, IKZF3, EARS2, PSENEN, POLR3C, ATG16L1, MIIP, PINX1,
CPSF4, RALGPS1, MIR3142, EEIG2, ANG, NUDT16, SCAF11, DERL2, HDLBP, PARP10, SNORA17B, NFKBIB, GPR183, ITPRIPL2, CDIP1, SLC35B3, CHKB-CPT1B, BAIAP2L1, SGTB, OXNAD1, RALGAPA1, RASSF3, N4BP2, NUFIP2, MAT2B,
DEPTOR, CHMP4A, NUP107, CARD11, GDF9, DUSP16, RHOT2, FAM86C1P, DHX36, ATG101, NMT2, RPP40, INTS3, SMIM12, COMMD4, PHYHIP, MIR3662, MAP3K5, RAD18, PVRIG, SNORD15A, H3C6, C22orf23, OSTM1, CCDC62,
RABL3, BCL2L1, SLFN12, PTPN20, GET3, BTD, BCL2L12, PTK7, CANX, RASA3, ARHGAP20, CWC27, SUN2, NUDT9, MEI1, RTP4, KCNK1, IRAG1-AS1, ATP5F1B, STXBP4, NEIL2, CCDC85B, ADGRE3, EDEM3, ANAPC16,
BCLAF1, CCNC, ERP44, RNF216P1, LINC02381, MYO1E, ITFG2, ATG16L2, PLA2G4C, CLCF1, RPA3, NIN, MBNL1, SEPTIN9, MTX2, EIF4G1, SP1, IER3, ITPR3, MS4A1, POPDC2, AP3S2, MKI67, IFNGR2, ALDOA,
GPT2, SYNJ2BP-COX16, STAU1, RAB4B-EGLN2, CPLANE2, DDRGK1, ABRACL, MIR4651, KIF4A, ZNG1F, SMIM29, BIVM, EMP3, CAB39, SLX1B, NKX3-1, NDST4, KCNA2, CHCHD1, ATN1, LAS1L, GALNT14, KCTD18, DERA, EPB41L1,
LZTFL1, GOLT1B, KIF9, PPWD1, NOTCH2, LOC100506497, GNAI2, HMGXB3, PRDM4, ORC3, PPP3CC, PLS3, PAF1, DDR2, PM20D2, MYRF, SPINDOC, LAT, H2AX, BLNK, HOMER3, SRRM1, IFFO1, PPFIBP1, BACH1,
FDXACB1, PPM1D, ERVK13-1, ABCA3, EPB41L5, MIR4659B, LINC02908, GADD45B, OPCML, GOLT1A, PRRG4, C4orf46, C11orf24, LRRC40, CCDC137, SLC22A16, PPIE, ARPC4, SLC25A46, MSTO1, FBXL4, MAPK1IP1L, HYPK, CCL3, DENR,
RALGAPB, GRM4, ACO1, CEP55, ARHGAP31, MMP23B, PATJ, PHF8, RSBN1, RABEP2, PPP5C, PHC1, RMP64, RNF167, LOH12CR2, ABCD1, ENO1, POLR3K, FOXA3, STX12, BTBD6, AS3MT, RICTOR, BOLA2B, LCOR,
EIF3B, DHX29, EEIG1, HSD11B1, SEC14L5, LHCGR, PI4KB, CTSO, FAM76A, LPIN2, GAST, ARRB2, CASD1, GALNS, EIF4EBP1, JAK1, BBS7, GRK3, GALNT11, RMND1, CYP4V2, CCDC28B, SPMIP4, CRYZL1, KIF16B,
ACADM, CKS1B, OR4F16, PRXL2C, HPD, H2AC8, HSPE1, KTI12, P2RX4, STAMBP, SAMD9, C10orf55, PRR5, ACTR1A, NUP88, CLCN7, RAD9B, SLC25A4, PRPF39, EGLN3, GDF15, CHCHD5, CXCR5, PAM16, MIR3621,
SLX1B-SULT1A4, STRADB, CDK13, FAM234B, LOC100129083, DGKZ, B4GALT3, MEX3B, SIRPB2, SPIN4, CCDC6, SIRAL1, LY6K, ERO1B, POGLUT1, SIK3, LIN9, B3GNT2, MLX, PRKD2, GPR153, EYA3, PPP1R3D, FKBP4, KCNJ12,
SC5D, NR3C1, PLEKHO1, PNN, CEACAM1, MCCC2, DUSP11, RNPS1, RADX, SLC2A12, MIR3656, CCDC69, PEX6, EHHADH, GRINA, SCAF8, MIR1244-2, LUC7L2, MRPL46, PPM1L, RFC3, ABCA11P, STRBP, EML6, CHCHD7,
SCARNA2, ANK2, CHD2, MPV17, SNORA60, NUDT16L1, HEXA, SRRM3, PHF11, PPP1R3C, PITPNM1, SDHC, FANCB, FAM66E, PRADC1, SUV39H1, LIPH, NPR2, MAK, ANKRD54, SNORD49B, LOC285847, RNF139, MLLT3, DNAJB14,
EXOC4, FAM133B, MRPL13, NIPA2, CPSF1, CA5BP1, EPB41L4A-AS1, MIR4453HG, LOC442132, AKTIP, ALKBH7, RNF7, C12orf42, SEPTIN7P9, PDCD2L, PCSK4, SSNA1, CYBA, PPID, DCK, GPR156, H2BP1, MAF1, FAM177B, NRXN2,
MCPH1, RAB4B, SOCS2, RTN4IP1, NOA1, SDF2, NR1D1, LSM1, FAM222B, DOLPP1, OPTN, ARMH4, SOCS5, BMS1P4, SLC17A5, MIR3613, EGR1, ENPP2, ALPK1, RNF13, STIM2, LBH, PSTK, FHL5, AP1M1,
MGME1, CNEP1R1, PELP1, MACIR, MMS22L, CXCL3, FGF1, INTS4, PLK3, SH2D4B, RRP15, NET1, CCDC13, KLHL35, CMTM7, BTN3A2, PORCN, ARMH3, NKIRAS2, PTK2B, MIR3661, MCF2L, FIBCD1, OXSM, PRSS42P,
ATP8B2, SP140L, LOC257396, PLAAT4, RASL11A, SYCE3, BABAM1, IL1RAP, SGMS2, S100PBP, SRFBP1, SH3BP2, HSPB1, GMPR2, MED29, CEP78, CDON, SYNE2, PHKB, RASSF10, MIR939, SERF1B, NBN, MIR3180-4, DIDO1,
MAL2, SDCBP, ZBED8L, PMEPA1, SNORD101, CEBPG, LIME1, SDHAP2, C1orf21, IL6, METTL18, RPAIN, ARHGEF28, SP9, N4BP2L2, SNX3, C16orf95, HSFY1P1, SPIDR, MTMR9LP, FAM13B, LLGL1, H4C15, MXRA7, SMAD2,
STOML3, TAF13, IVNS1ABP, RAPGEF1, MIR21, GCAT, MIR7-3, EPM2A, KLHDC4, MBLAC2, MIR614, PRXL2A, HES2, PSG9, MRPL45P2, MIS18BP1, SCAMP2, LOC100507217, SRSF8, SLC27A3, IFITM1, CFAP298, SPPL2B, STT3A, MRM3,
PUDP, CFAP20DC, FDX1, ATG4B, HACE1, GLOD4, MSC, MIR4321, HTT-AS, MYRF-AS1, P3H2, GLTPD2, SND1, ATRIP, CIAO3, MICAL1, CCNA1, APOBEC3B, CYSLTR1, ACAD9, DCAF12, HADH, FCHSD2, LOC100506172, FGF2,
BBS9, PCYT1A, IMP4, CDCA3, GPN3, MIR3150A, JARID2, SLC35F1, CCDC102B, SECISBP2, CCNH, RCOR2, SLC16A1, SPIN3, PRPSAP2, RNF169, EEF1E1, CT45A5, KLHDC10, PLA2G15, GUSBP4, POC1B-GALNT4, APOL1, MSLNL, PRELID3B,
SBF1, FUCA1, SH3BP5L, NME3, SERPINE1, RPS23, RAVER1, PATL2, DCUN1D2, SERINC1, SEMA4C, H4C8, OTX1, CD300A, NEDD8-MDP1, DAPK2, AKAP11, CPEB3, RDH11, RCAN1, MSI2, SFXN2, BZW1, PTTG1, RPS15A,
SNORD45A, LOC389765, ROMO1, SAPCD2, RAD54L, ID1, RALGDS, DNAJC30, CCDC66, PCNX3, CIRBP-AS1, ANKRD53, PIGG, OSM, CSAD, ELK4, LOC338963, IKBKE, PRRT1, SPATA18, MIR3679, KYAT1, LINC00526, FBXO4, NAP1L4,
MTO1, SERPINI1, KAT7, SLC16A14, POLD4, SLC22A20P, KIF27, BMAL2, SOAT1, GLRX3, JADE3, MAGEB1, AP3M1, ANKIB1, GFI1, GGACT, NUP214, GOLGA6L5P, MAP1B, FIBP, MRPL24, BLVRA, AFAP1L2, OTUD7B, INKA2,
INTS5, SRP19, MIR7-1, RNF185, DNAJB6, APOL6, KLF16, PVT1, KCTD17, IL27RA, RPS19, COA7, STK10, MORF4L1, CHD1L, GNAI3, DCBLD1, MIR4485, PARP9, PSG11, CNNM3, MIR658, JTB, FAM229B, LINC01547,
REV3L, CMIP, MRPL58, CLEC16A, SIPA1L3, RINL, PLPP1, H3C11, SLC25A42, FBXL15, GAK, PLA1A, LAMP1, SNTG1, INAFM1, MEF2B, BPGM, NCAPD3, NOSIP, PHACTR1, CYP2U1, EFEMP2, CST9, ERH, CFAP126,
PSTPIP1, ODC1, SZT2, ITPK1-AS1, PABPN1, PFN2, HAPSTR1, HNRNPH1, MIR3654, BAG5, SSTR2, FBXO17, MIR3529, GSTCD, LZIC, ACSL4, GREM2, AZIN2, MALT1, BCL11A, CCDC122, CMA1, CREB3L2, MIR941-4, NXF1,
PTPN13, LOC100507053, CD82, SACK1D, ME1, GSE1, GLYR1, PSMA2, PFKFB4, SMG7-AS1, SPCS3, PRKAB2, SNORD38B, HAX1, CD79B, RNF24, PLAAT2, ATMIN, SNAR-A11, SNORD1A, MRPS16, STAM2, CPNE1, APMAP, KRR1,
COQ9, MIR4323, RAD23A, MIR3189, DPP7, MADD, KLHDC7B, MS4A7, SMC6, SPDYE5, DDX5, MAPK7, NCBP3, AKAP10, KIAA1958, MVK, RNF150, ABHD4, PBX3, OSBPL8, COL1A1, NPRL3, ABCA12, PIP4K2B, GCLC,
ITGB3BP, FBXO28, NETO2, EMP1, MST1R, CCR6, SPICE1, HLA-L, POLDIP2, KNOP1, ACAT1, PXMP2, CARD9, SEC61G, H2BC20P, ATXN7L3, INTS13, SLBP, RPL31, FAM227B, STAG3L2, KIFAP3, SH2D3C, C3orf62, FLJ43681,
CSRNP2, BTBD10, RPLP1, SLC30A7, CASP8AP2, MIR675, BMF, ERICH1, SERGEF, CD86, SLC7A4, SPAG16, PDCD10, FNTA, NUMBL, APOO, PRPS2, MIR3130-1, FBXO22, ARFGAP2, PTPN23, TMEM268, GNAS-AS1, ATP6AP1, CLEC17A,
ATP6V1E2, LCORL, MMUT, PDK2, ATP1A1, SLC25A5-AS1, ANP32A, ERCC1, DBF4B, SLC25A6, SENP3, GJD3, NDUFAF7, GUSBP3, GPR171, MAGIX, ITPKB, BIRC3, COASY, ATG14, LETM2, RCC1, PIK3C2B, MARS1, PLEKHJ1,
DPP4, BORCS8-MEF2B, ADARB2, RELL1, HMOX2, IRF2, PMEL, SCARNA3, NDUFA10, C1orf53, HMX2, TAMM41, MED22, ANKRD40, PCED1A, CXXC1, MED18, SOWAHC, MORC2-AS1, CHM, SH3RF1, ARSK, GPR87, PTPDC1, RAB26,
CTTN, NEURL3, RAB33A, C8G, IL7, POLR2L, SNORD95, ABCD4, POLR2A, KCTD6, ERAP1, MIR4674, LASP1, SYNPO, RNASEK-C17orf49, LHFPL6, CP, ELAPOR2, CAPZA1, TMEM272, SARAF, PSMD4, BCKDHB, GIMAP6, SELENOH,
DCAF6, ALG10B, CTPS2, BFAR, IL12RB2, ACOT8, NR3C2, ENTPD2, SNAR-C2, RPTOR, SSR1, SIRT2, HMGN4, CD3D, ASTE1, GPR15, GALM, SPATC1L, CKLF, LIAS, ARSB, MIR4716, PPP3CB, GZF1, SEPHS2,
GALNT10, COP1, CDCA5, PCIF1, ERI1, CCL4, AARS2, AARSD1, DNM3, CSRNP1, IDH2, KRTAP5-8, ATL1, PHC3, MELTF-AS1, EME2, MIR4469, MAIP1, PDK3, CACNA1G, PDIA4, RGS5, CPNE2, MRPL35, LOC145783,
GPR33, ARL11, NFE2L2, PLAA, NDUFAF5, EPHB2, CEP152, ABHD17C, COX6C, LOC91450, BROX, RANBP3, CARINH, MRPL38, GPR137, TAGAP, NXPE1, STOX1, LOC339807, ASPM, CLUH, NPLOC4, S100A14, RRN3P1, RAB42,
BCAT2, ARHGEF39, NDUFB11, PSMD11, MIR4529, MRPS30, GDI2, AJM1, LOC100130992, SRGAP2B, IRAK3, PDXDC2P-NPIPB14P, MROH1, RIPPLY3, CREBL2, FAM234A, NOG, KMO, CNOT4, BCL2L14, GINM1, PSG1, ARPC4-TTLL3, DNMBP, TSPOAP1,
RRBP1, LOC100289495, ADIPOR1, GATB, SNRPA, PSMB8, CDKN2B-AS1, ACYP1, DUSP23, C2CD4A, AMZ2P1, SNX24, KLHL15, NUP54, RNF187, NT5C3A, CLOCK, NAMPT, QTGAL, MEGF9, P3H4, SEC61B, BNIP3, SNORA44, TWNK,
FBXO42, CFAP90, FAM131A, FOXD4L6, CHRNA4, LOC283922, L3MBTL2, KATNB1, BBC3, MRPL47, OGFOD1, FTSJ3, LOC731424, DCLRE1B, MUSTN1, RPL21, HSD17B10, PLIN3, DPP3, PRMT5, SNORA70, ARL15, HPS6, SNRPB, FAM161A,
EIF2B1, CD58, PI4KAP2, FRMD8, RASGRP1, GOLGA6B, NUS1, MPHOSPH9, DAGLA, CSH1, COPE, DDX18, DLGAP5, CHORDC1, SERTAD3, SPINK2, PPP1R21, PDE4DIP, LOC100133920, AKAP1, FBXO5, RSU1, SCARNA20, OGFOD2, SLFN5,
RPAP2, CNOT6, ATP2A2, NUP37, SAAL1, MRPS26, RAN, NFYB, EEFSEC, MIR492, STAP1, ANKRD26P3, LOC100131347, NDUFA7, CATSPERG, ALDH6A1, PTRHD1, LOC100506804, PML, MIR3913-1, AK4, KLF9, EEF1AKMT2, ATG4A, NCF1B,
C9orf85, FAM162A, LRIG1, CYB5A, FOS, BMS1, SF3B6, OPALIN, MLF1, IL4R, SDC1, PLPPR2, SALL2, RPS2P32, LMF2, BHLHE40, FOXN3, PLEKHA3, NAGK, MIR425, SMTN, LINC00612, EBPL, CDKN3, LDHAL6B,
PLCXD1, MINDY2, HIPK1, MIR4638, ATAD2B, CPNE4, CIP2A, DUT, MIR636, RPS3A, EPM2AIP1, CFAP184, IFIT3, SLC30A1, NUDT3, LOC100287036, SLC38A6, RNASE4, H1-10, PPM1K, PELI3, CMAHP, LOC100129917, INTS8, NT5DC3,
LYSMD2, PRCD, PREB, LOC286059, CNN3, ESD, SSRP1, PTPN18, SMAD3, DNAJB9, FICD, CLCN4, MRPL53, CDAN1, C4BPB, CPO, CIC, STK4, SPAST, NUDT7, DNAAF5, CSHL1, PDE5A, NLRC3, FOXP4

Gene set: EBF1
early B-cell factor 1.  (NCBI Entrez Gene Database, 1879)
Link: http://www.ncbi.nlm.nih.gov/gene/1879
